# FUBP3 HepG2

Organism: Homo sapiens
Source: ENCODE eCLIP, as collected in the RBP Gene Set Collection v1.0
Content: genes whose RNA carries reproducible eCLIP peaks of the protein in the named cell line

Bound RNAs (1252):
TMEM263, MAN1A1, PDCD6IP, DLC1, MRPL19, MORC3, SMIM3, SLC7A1, CBFB, PSMC6, RICTOR, CPSF6, EIF3A, MRGBP, MAGEF1, MTDH, MAD2L1, CETN3, SBNO1, WRNIP1, ARL1, ZFHX3, TULP4, CCND1, ATP6V1G1,
PDIA3, SMOC1, FGD5-AS1, SERINC1, ARL6IP1, YIPF4, CDK6, MCFD2, HNRNPA0, SLC9D1, CYB5A, PPP3R1, PPTC7, DNAJB11, CREB3L2, CTDSPL2, ACSS3, BIRC2, TNFRSF10B, UBE3C, PDK1, DCAF7, CHERP, UBFD1, METAP1,
ACSL3, CMTM4, TADA1, FERMT2, GXYLT1, GCA, WDR45B, TCEA1, TMPO, SLC25A30, SEL1L, GPC3, TBCD, PHF3, SAR1B, MAP3K2, HADHB, ILF2, UBR5, ATP5MG, SEMA4C, PALM2AKAP2, LPCAT1, KLHL23, ZCCHC14,
NCOA4, SERP1, ADAM10, AFDN, NORAD, VHL, DIP2C, SH3PXD2A, TMTC4, LGR4, LINC01118, CERS6, STX2, IQGAP2, TMEM38B, CERT1, ADGRG6, AEBP2, KHDRBS1, RORA, PHF2, TMEM87B, DDX3X, ABL2, ATXN7L3B,
TNKS2, KIF21A, ENPP1, SPTSSA, RFX7, IBTK, DLEU1, MMD, TMA16, SNRNP48, VWCE, AK3, PCF11, TSPYL1, COQ7, HTATSF1, AGO2, GLG1, RAB28, ZNF451, ZBTB44, MAT2B, HELZ, MRFAP1L1, PEDS1-UBE2V1,
CDKN1B, DUSP11, PI4K2B, TPD52, BRD4, JOSD1, ENC1, WDFY3, ATMIN, DCAF12, SON, UBN2, SLC39A7, GOLPH3, INSIG2, CXADR, KIF2A, MBTPS1, TFAM, ERLIN1, GSE1, KMT2C, SMAD5, PHF6, SPTBN1,
PPFIA1, RNF149, TVP23C-CDRT4, HEXIM1, ERBB3, MBNL3, KANK1, RSF1, ARL5A, PCMTD2, ZFTA, AASDHPPT, NCOA6, TRMT112, MAPRE1, PPP1CB, TM2D1, SLC7A2, MEAF6, ZNF460, RAC1, EIF4A2, SASH1, CAND1, BUB1B,
DIP2B, PKN2, MSL1, PGRMC1, ANKRD46, EPHA2, ZCCHC2, SNX25, BBX, NDFIP1, NFIL3, ASXL1, TFRC, PJA2, CEP20, DDX18, DR1, LATS2, RHEB, SLC17A5, PRR14L, MCF2L, HNMT, PRPF38B, RAB14,
KBTBD6, NPSR1-AS1, MLF2, PCSK9, TNPO1, MESD, GID8, RNF168, LNPK, ZBTB34, ZC3H11A, WDR82, SDE2, SOCS7, MIGA1, UBE2G1, ZFAND5, HELLS, GDF15, CNBP, BCL6, HNRNPDL, RPN2, DUSP16, LGR5,
TBL1X, BIRC6, SLC35E1, SSR1, FOXN2, GPATCH2, RTN4, NFKBIA, GRB2, FMNL2, EEF1E1-BLOC1S5, ZNF614, TBC1D14, ZMYND8, DSG2, SLC6A14, AFTPH, FOXN3, SHOC2, ERCC3, CPD, DCP1A, PROX1, KAT6A, STK35,
FMR1, NGDN, TVP23B, TLNRD1, KBTBD2, LRRFIP1, CISD2, PAK6, PLCB1, MSI2, RABGGTB, MED1, NHLRC3, ETS2, TM2D3, MIDEAS, PRDM16, CNKSR3, STAG2, NPTXR, AMFR, GMDS, ROCK2, CCNG2, TAF4,
IDI1, FNIP2, KIAA2013, HNRNPR, FXR1, PPIG, RYK, HNRNPC, LDLR, ALCAM, FBXO5, CDC50A, SS18L1, KLHL5, KPNA4, STARD4, UBR3, DPM1, FLVCR1, PHC3, SPRY1, HMMR, MAP4K3, CXCL16, MAP1LC3B,
BLTP1, ABCA1, GOLIM4, TSPAN7, EBLN3P, ELK4, ARID3A, VAMP3, NECTIN3, PPP4R2, RAB12, TOP2B, ACADM, CSNK2A1, ITPR2, POM121C, SLC16A1, ARMC8, CEP43, BLCAP, SERPINE1, PRDX3, NOTCH2, UBE2B, TMEM33,
REV1, PIM3, TOP2A, NEDD9, MORF4L2, SEC24A, PTP4A1, LARP1, CHD2, UBE2H, NBN, HS1BP3, NAA20, ZNF148, GPR157, G2E3, POLR2B, TMEM68, PPM1B, CHD6, HS3ST3B1, DPY19L4, SFT2D1, TIMP3, DAZAP1,
SOX9, ATP6V1A, DOCK4, CDK1, RNF44, PDS5B, DEPDC1B, UTRN, LRMDA, NEAT1, ABCB10, CTNNA1, CCDC50, DCBLD2, DDX5, E2F3, NR2F2, U2SURP, WASL, AFF4, TBX3, ZDHHC17, HNRNPUL1, PABPN1, LEPROT,
ITM2B, RC3H2, ZNRF1, NUP210, SLC31A1, PIK3C2A, CRIM1, SP3, EEA1, DEPP1, RBMS1, PPP4R4, TNRC6A, WAC, C1QBP, MIA2, GOLM2, SRSF10, TRUB1, DNAJB14, BUB1B-PAK6, PNRC1, HSPA13, GLCE, CYRIB,
ARHGAP29, ACVR2B, ZNRF3, PDPK1, BLOC1S5-TXNDC5, TTC3, POFUT1, MAP2K1, FAM3C, SEPTIN11, ACADSB, C5orf15, HES1, FAM234B, PSAT1, FAT1, TSPAN6, EGLN3, DPY30, CASK, CFAP97, RBBP6, SMAD4, KDM2A, HACD2,
DUSP9, CNNM4, TNS1, LBR, MELK, DPP8, MAGOH, ANKRD10, POU2F1, DPYSL2, PRTG, TLK1, MTSS1, GOPC, NUP58, FBXW11, CDH2, CYP51A1, ZNF124, PPP1R26, ATP9A, ERLEC1, PCYOX1, LINC00205, EAF1,
MBNL1, GASK1B, RBFOX2, SLC6A6, POGZ, TFPI, ZFP36L2, JUN, CCNT2, EIF2S3, DKC1, HNF4A, ZFX, TACC1, TRIM33, ARID5B, CPOX, WASF1, ALDH5A1, BCL2L1, PDE7A, TSN, USP22, YEATS2, LONRF1,
ZBTB18, AGPAT3, REST, STX7, ASGR1, PERP, TTC17, KLHDC2, CD2AP, ASMER1, PAPSS1, TJP1, LAPTM4B, DSP, FBXL4, EFR3A, EPAS1, ATAD5, AZIN1, EDEM3, TCF7L2, SOS1, GLYR1, GATAD2B, ARHGAP35,
NUCKS1, RAP2B, NCOA2, OCIAD1, OSMR, AGAP1, SERPINE2, PTPRK, CORO1C, SLC4A7, HSD17B12, NPTN, IPMK, IGFBP1, RAPGEF6, PAK2, SPPL2A, SUCO, TM4SF1, PPM1H, RDX, SUZ12, GMCL1, SNHG14, OAT,
TMEM65, ZNF503, JUND, CYP4F3, RBBP4, CRK, BCL2L2-PABPN1, FAM171A1, BRD10, SMC1A, H1-0, UBE3A, FN1, IRS1, ZNRF2, ARF4, EIF1B, SLBP, MTMR12, CPE, KLF10, CAAP1, IREB2, TMED10, VPS4B,
PUM2, TOX3, SMPD4BP, FBXO34, TLCD4, ARID4B, LIFR, NUDCD1, TCP1, SEPTIN2, CNN3, VKORC1L1, RBX1, NFE2L2, NADK2, NNT-AS1, CLASP1, ZMYM2, SELENOI, HECTD1, IRF2BP2, RIF1, MAML2, KIF13A, ZIM2,
TMEM39A, MIB1, ISOC1, ZBTB6, CNOT6, SEC14L1, MAPK6, DDX21, FOXP1, PBX2, FNDC3B, PREPL, B4GAT1, CREB1, LIN7C, DIPK2A, ZFP36L1, CMTM3, RAP2A, LIMS1, ZNF217, KLHL9, TLE1, CELF1, ZNF281,
EHBP1, MED13, AGPS, PIM1, LAMP2, DYRK1A, FAM120A, RDH10, SEC23A, PRRC2C, PHYHIPL, KDELR2, RNF145, DCBLD1, GNAQ, SIRT5, TDP2, NUDT3, SNX4, CLDN12, ARHGAP12, TRIO, SPRED1, MIER3, VMA21,
NFYA, CDC42SE2, SPDYA, APLP2, SLC39A6, GSK3B, GET1, SQLE, XRN1, SLC38A2, GLS, SLC44A1, ZSWIM5, NUDT21, SMIM26, ACSL4, ACTR10, AK4, RAB2B, RAB5C, RASA1, INO80D, HIPK1, CBX4, TRPC1,
TGOLN2, PROS1, COBLL1, HSPA1B, RALGPS2, LATS1, TSC22D1, SLC20A2, SERTAD2, SCOC, TNS3, EML4, SLAIN2, ARHGAP5, SORL1, STK36, ARHGAP18, LRIG1, ADNP2, PEG10, CREBBP, POMK, CCN2, ITGA6, OAZ1,
TNFRSF21, KIF11, SMURF1, FOXK1, TEAD1, AGO4, SMNDC1, NAB1, CD9, PRRC1, NCOA3, AHNAK, PFKFB3, TRMT11, ZC3H7A, OSBPL8, PFDN2, NR3C1, TMEM184B, MPLKIP, NHLRC2, ADH5, HOOK3, SNRK, GTF2H3,
EIF1, C5orf24, LINC02289, MZT1, SNTB1, MATN3, PCGF5, TCEA3, NR2C2, MTX2, ZCCHC3, LRIF1, EXOSC6, NEDD4L, PPM1A, CTH, SLC2A3, MYL12B, BRMS1L, LIN28B, DCDC2, P4HA2, IGF1R, RMND5A, RAD23B,
VAV2, USP31, TGFA, TCF20, SDCBP, ETNK1, RPL17-C18orf32, C1GALT1, MSMO1, AXIN2, XIAP, MBTD1, CLK1, ABTB2, FABP1, SPP1, TBC1D5, HIVEP2, GBE1, RAD21, FNBP1L, CLCN6, CREBZF, RAB11A, RCN2,
MYC, CALCRL-AS1, HINT3, AP1AR, HDIP1, IRX3, ABCD3, MRPL42, PDHX, LEMD3, LAMC1, ATAD2, TP53INP1, ARPP19, PHLDA1, NPAS2, GTF2A1, UBE2I, RLIM, NEK7, SAP18, DAGLB, ZNF770, TM9SF3, DCAF16,
CMTM8, FBXO3, CFI, B3GNT2, AKAP1, SPOPL, HMGB2, CSNK1A1, RSBN1, CDK19, HJURP, BTBD1, LINC00511, TUBA1C, CHSY1, PURA, PCNX4, NKD1, FOXA2, NOTUM, UBA2, ACVR2A, ADAR, ANKRA2, OPA1,
SEC23B, TERF2IP, ASGR2, QKI, RPS10-NUDT3, RCOR1, INTS2, SOD2, CSNK1E, TMF1, CDC14B, BACH1, ICAM1, CMTM6, LRP11, HSD17B11, TMEM170B, PTPN11, FUBP3, PRP4K, LIN54, HK2, SACK1D, ATL2, TRAF3,
WWTR1, OSBP, HAT1, SETX, MGAT4A, MTTP, AGAP3, TMCC1, SDC2, TUBGCP3, SLC1A2, MAPK1, CLCN5, CPNE3, TAB3, PEDS1, CHMP5, STAU1, STK4, ELL, YAP1, BHLHE40, ANO6, SEH1L, PANK3,
HSP90AB1, HNRNPH2, SDC4, ATAD1, PDZD8, RRM2B, TUT4, HIPK3, GPBP1L1, TRIM71, FST, ITGAV, EFNA1, HHEX, TXNIP, BCOR, BNIP3L, MED28, CCNT1, BRPF3-AS1, GRK2, RAB7A, SCARB2, MLLT10, NFAT5,
SGPP1, DSC2, AVL9, SLC71A2, HIPK2, UBE2T, PPP6R3, SRSF2, CADM1, HLF, ZBED6, ATRX, LMNB1, BPNT2, PTPRN2, SIAH1, EPB41L5, PPP1R8, FNIP1, DRAM1, FOSL2, MEF2A, TRAM2, PBRM1, BRD3,
UGT2A3, TBC1D9, TSG101, NUFIP2, HMGCS1, PPP2CB, PTPN12, TBL1XR1, HS6ST1, EPS8, PHACTR2, SNAP23, SERPINF2, ZCCHC10, DAAM1, TNFRSF19, MAML1, SLTM, CHMP1B, PVT1, FTX, TOR1AIP1, NAV2, RPS6KA3, SCARNA7,
SNX10, XPO1, HNRNPF, TPR, PTTG1IP, CFLAR, BNIP3, OSTC, HMGCR, UTP14C, AHR, ZNF264, ARL6IP6, ITGA2, BOD1L1, NCEH1, ATRN, CPEB4, PPP4R3B, PRNP, LRCH4, NEK6, SLC7A6, AHDC1, ERO1A,
SCAMP1, CRKL, ANP32E, IPO5, AJUBA, RNF103, NR2F1, RNF128, ID2, ATP6AP2, FBXO33, KLF6, YY1, SYPL1, FEM1B, EPB41L4B, LMO7, MINPP1, MBIP, COL4A5, IL1RAP, RHOB, ETFA, PEG3, ATF2,
LRP6, IRF2BPL, PNPLA8, BUB3, TAOK1, MACF1, SUMO3, TRIB1, SLF2, PCBP1, MRPL44, TRMT1L, AKAP11, CCNL1, ADD3, SPRED2, KIF5B, CEBPB, ITFG1, RREB1, WNK1, BMP4, FOXJ3, HSP90B1, FAM169A,
PRKAR1A, ARID2, NRIP1, DAG1, JMJD1C, SRSF6, TMEM245, TFG, SLC19A2, UBE2N, EPB41L2, LEPROTL1, PPP2R5A, ZBTB10, B4GALT1, NSL1, RB1, LRRC58, FARP1, IMPA1, PLPP3, DICER1, PCLAF, MDM4, ADNP,
MIDN, C18orf32, EPDR1, PLEKHA1, LAPTM4A, FANCL, HMGA2, LUC7L2, CEMIP2, LPIN2, RELN, NBEAL1, HEPACAM, OCLN, MAP4K3-DT, ARF3, SOCS5, PRKAA1, ARLN, GET1-SH3BGR, B4GALT5, PTPRA, NCOA7, GSR, MPV17L,
SLC25A36, RAB2A, LEPR, HNRNPH1, DNAJC3, RNF11, LCOR, RRP1B, NUP93, YTHDF1, CUL4A, SMARCC1, SORT1, PAFAH1B2, TENT4B, PHAF1, ERBIN, PPIL4, CHD7, PAQR8, NCKAP1, TLCD4-RWDD3, TSPAN9, RNF103-CHMP3, LGMN,
ZKSCAN1, RYBP, LNPEP, TAF1, KIF1B, ASPH, MTHFD2, ARSB, RRAGA, CCAR1, DCTD, TMED7-TICAM2, LMAN1, ZNF516, SLC12A6, DEK, PPP1R3C, CTNNB1, AP2A2, CENPQ, TMEM181, TMEM167A, KCNQ1OT1, ALG11, TOMM20,
FZD5, ATP2B1, TP53RK, SLC20A1, DDX3Y, C4orf46, VDAC1, VGLL4, CALM2, TCEAL9, TUBB3, APH1A, BNIP2, TMEM165, ATP2A2, ITPRID2, ROBO1, SLC33A1, FOXO1, H3-3B, PKP4, UBE2E3, TOB1, ANKS1A, MCCC2,
PRRC2B, ABHD13, WEE1, IER3, CDK17, TMEM64, TMEM123, ATP1B1, TIAL1, GFPT1, TGFBR2, AGPAT5, ARPC5, CDC73, MBNL2, PARD6B, EEF1E1, SEC24D, KPNA5, ATE1, LMTK2, RFK, RAB18, KDM3A, AKIRIN1,
HAPSTR1, ATP13A3, PUS10, CD46, PCK1, REL, QSOX2, SSB, KANSL1, PWAR5, NET1, MED13L, SPATA13, EFHC1, UBL3, CDRT4, PRAG1, HDAC4, ZNF609, MEF2D, ENY2, OTUD4, TMED7, STRN3, ZNF292,
CDON, MET, ZMIZ1, ARL5B, WDR36, SMG8, GTPBP6, PUM1, BCL2L11, ERRFI1, MED6, MED14, GCLM, SNHG32, ZBTB38, SLC23A2, SCD, TGFBR3, SEC62, PHF10, MANEA, MARCHF6, SLC35F5, KDM7A, CDH1,
RANBP9, ISCU, LRRC3, DCP2, JAG1, DUSP6, LRPPRC, ELL2, BRWD3, SMARCA1, GNPNAT1, SGK1, TMEM135, ZFR, CALU, NECAP1, SRSF4, ZNF24, PLEKHB2, RBM27, DYNLL2, HNRNPK, STC2, REEP5, CCDC117,
GNAL, MAGED1, RPRD1B, NUP153, CASD1, MAP3K1, TM9SF2, CMIP, SLC38A4-AS1, MARCKS, PPP1R12A, SUB1, SLC39A10, HS2ST1, LSM5, CCL20, RNF19A, RAB1A, DKK1, HSPA1A, SLC39A14, SLC71A1, UGDH, TTYH3, CD164,
FBXO30, FUBP1
